microRNA set: TRIM9
Species: Homo sapiens
Database: miEAA, miRTarBase mature

microRNAs (2):
hsa-miR-335-5p, hsa-miR-1-3p
